# extracellular matrix constituent secretion

Organism: Homo sapiens
Source: Gene Ontology annotations
Aspect: biological process
Evidence codes: ISS sequence or structural similarity

The controlled release of molecules that form the extracellular matrix, including carbohydrates and glycoproteins by a cell.

Genes annotated directly (1):
- CREB3L1 (cAMP responsive element binding protein 3 like 1): involved in, ISS

Further genes annotated to more specific terms (1):
- PRICKLE1 (prickle planar cell polarity protein 1)

Identifier: GO:0070278
Synonyms: ECM constituent secretion; ECM secretion
Parent terms: is a secretion by cell; part of extracellular matrix organization
Child terms with annotated genes: basement membrane constituent secretion (1)
